Organism: Homo sapiens
Source: ChEA3 tissue library, urinary
Content: genes co-expressed with the factor in samples of this tissue

Co-expressed genes (300):
TENT5C, IGHM, IGKV3-15, IGHV3-23, IGHJ4, HIVEP3, IGKV3-7, CSF2RB, ERVW-2, IGHV4-34, OR10X1, IGKV3D-15, LAX1, CH17-224D4.2, IGHJ3P, IGKJ5, IGLV3-22, CD38, IGHV1-17, ICOS, CD5, RP11-42L13.2, C1GALT1P3, GZMB, RP11-686D22.10,
CCR7, RP11-486B10.4, CYTIP, RP1-164L12.1, CTD-2269E23.3, RUBCNL, IGKV1-12, KEL, IKZF1, IGHV1-18, BIN2, RP11-79J24.1, PIK3R5, RP11-162O12.1, IGHV4-28, S1PR4, TRBV6-5, IGLV8-61, IL16, ZAP70, BTK, PTPN7, ARHGAP9, ITGAL, PTPRC,
E2F3P1, CD79A, P2RY8, IL2RG, IL10RA, IGHV7-40, FCMR, TCL1A, AKNA, SELPLG, RCSD1, KCNA3, BCL2L11, IGHV1-46, TRBV24-1, IGHV1-67, CD79B, RP11-335E8.1, CD7, MTND6P5, IGKJ3, TRDV2, TRBV5-1, IGHV1OR15-4, RP11-361C13.1,
CH17-262H11.1, RP11-94P11.3, GRAP2, PIK3CG, ATP2A3, SELL, JAK3, GBP5, TRGV9, IGLV1-41, TRBV21-1, MTND1P11, ALAS2, SMAP2, WDFY4, CORO1A, PHOSPHO1, IGLL1, HBZ, IGKV3-20, FYB1, HBBP1, DNTT, IL7R, KIR3DS1,
SEPTIN1, WIPF1, CD28, TCF7, TMIGD2, C11orf21, HBM, AC069513.1, RASAL3, CD3E, JAML, RASSF5, RP11-419C19.3, IGHJ5, IL2RB, EPB42, TRAV2, VAMP1, PDE4B, MYO1G, RHOH, TMCC2, KLRB1, KIR2DL3, ANKRD36BP2,
VPREB1, MTND5P14, TNFSF8, SLA, MYB, DOCK10, P2RY10, VAV1, IL21R, EVI2B, SLA2, NFE2, AHSP, SH2D1A, TRAV13-1, IFIT1B, SLAMF1, DOK3, AOAH, TRAV1-1, IGKC, RP11-638I2.10, HBE1, RUFY4, RUNX3,
KLHL6, HBB, OR6P1, IL26, LAPTM5, RAG2, SUCLA2P2, CLEC2D, NFATC2, GPRASP3P1, LCP2, TBC1D10C, IGLV3-1, TRAV8-6, PARVG, HBA1, CTD-2509G16.1, CD96, CTSS, IGHV4-39, GPR183, FMNL1, CD53, PRG2, TNFRSF1B,
IGLV6-57, TRAV41, JCHAIN, CYLD, MYL4, MTCO1P11, SPTA1, BACH2, TSPAN32, HBG1, HIVEP1, TRBV18, TRBV20-1, IRF8, RUBCN, RASSF2, TNFAIP3, IGKV1-5, CD19, IGHJ6, CYTH1, LCP1, TRAV3, IGKV3-11, CXCR2P1,
TRAV9-2, RAG1, IGLJ1, SAMD9L, KIR2DS5, TRBV7-4, SPIB, PTCRA, CREM, TRAF3IP3, HVCN1, SSH2, TRAJ37, DOCK2, HEMGN, FNBP1, TRAV17, GPR174, PSTPIP1, CSH1, TRAT1, CIITA, IKZF3, ERN1, CD247,
CNOT6L, NFKB1, PRDM1, IGHV3-20, THEMIS2, PTPRCAP, TMC8, TRAV21, TRBV25-1, ITK, TRAJ40, CTHRC1P1, MTRNR2L5, TRAV10, NLRC5, CLEC17A, GPR132, GPR141, MEI1, PRDM2, KLF1, IGLV3-6, PDK1, ARHGAP25, IGLV2-14,
TRBV4-2, AOX2P, TRAV12-3, VPREB3, TRAF1, STK17B, PLD4, TRBV28, TRBC1, SAMD3, TMEM71, TRBV19, TRBV6-1, TRAJ3, PRF1, MAP4K1, NCF1B, THEMIS, TRAJ28, ZDHHC4P1, CD2, SNCA, RBM38, TRBV4-1, HNRNPA1P70,
PAX5, TRAJ45, KIF21B, CARMIL2, TLR1, IGHA1, SERPINB9, CLC, IGLV3-21, PLXNC1, CDC42SE2, TRBV9, ETS1, XBP1, PTPN22, GAB3, ZBP1, DOCK8, ANKH, ACAP1, GAPT, ARHGAP30, SATB1, FERMT3, ELMO1

Transcription factor: IRF4 (interferon regulatory factor 4)
